# PEGINTERFERON ALFA-2B

Organism: Homo sapiens
Source: DGIdb

Targets (31):
- CARD16 (caspase recruitment domain family member 16): PharmGKB
- CASP1 (caspase 1): PharmGKB
- CTLA4 (cytotoxic T-lymphocyte associated protein 4): PharmGKB
- CXCL10 (C-X-C motif chemokine ligand 10): PharmGKB
- CYP2R1 (cytochrome P450 family 2 subfamily R member 1): PharmGKB
- DNAAF9 (dynein axonemal assembly factor 9): PharmGKB
- EGFR (epidermal growth factor receptor): PharmGKB
- HLA-A (major histocompatibility complex, class I, A): PharmGKB
- HLA-B (major histocompatibility complex, class I, B): PharmGKB
- HLA-C (major histocompatibility complex, class I, C): PharmGKB
- HLA-DPA1 (major histocompatibility complex, class II, DP alpha 1): PharmGKB
- IFIT1 (interferon induced protein with tetratricopeptide repeats 1): PharmGKB
- IFNA2 (interferon alpha 2): TTD
- IFNAR1 (interferon alpha and beta receptor subunit 1): agonist; ChEMBL, GuideToPharmacology
- IFNAR2 (interferon alpha and beta receptor subunit 2): agonist; ChEMBL
- IFNL3 (interferon lambda 3): FDA
- IL18 (interleukin 18): PharmGKB
- IL21R (interleukin 21 receptor): PharmGKB
- IL6 (interleukin 6): PharmGKB
- JAK2 (Janus kinase 2): CIViC
- KIR2DS2 (killer cell immunoglobulin like receptor, two Ig domains and short cytoplasmic tail 2): PharmGKB
- KLRK1 (killer cell lectin like receptor K1): PharmGKB
- MICB (MHC class I polypeptide-related sequence B): PharmGKB
- OAS1 (2'-5'-oligoadenylate synthetase 1): PharmGKB
- OASL (2'-5'-oligoadenylate synthetase like): PharmGKB
- SLC28A2 (solute carrier family 28 member 2): PharmGKB
- SLC29A1 (solute carrier family 29 member 1 (Augustine blood group)): PharmGKB
- SLC6A4 (solute carrier family 6 member 4): PharmGKB
- SOCS3 (suppressor of cytokine signaling 3): PharmGKB
- TUT7 (terminal uridylyl transferase 7): PharmGKB
- VDR (vitamin D receptor): PharmGKB
